# ORAI2

Organism: Homo sapiens
Source: Harmonizome dataset Pathway Commons Protein-Protein Interactions
Set type: interacting protein
Association: protein-protein associations from low-throughput or high-throughput protein-protein interaction data
Measurement: association by data aggregation

ORAI calcium release-activated calcium modulator 2.  (NCBI Entrez Gene Database, 80228)

Genes (7):
MED31, UNC119, GDF9, COPS6, STIM1, SETDB1, TRPC3

Link: http://www.ncbi.nlm.nih.gov/gene/80228
